regulation of glial cell apoptotic process
Rattus norvegicus, Gene Ontology annotations

Any process that modulates the frequency, rate, or extent of glial cell apoptotic process.

Identifier: GO:0034350
Parent terms: is a regulation of apoptotic process
Regulates: regulates glial cell apoptotic process
Child terms with annotated genes: negative regulation of glial cell apoptotic process (12); positive regulation of glial cell apoptotic process (5); regulation of oligodendrocyte apoptotic process (4)
Aspect: biological process
Evidence codes: ISO sequence orthology

Genes annotated directly (1):
- Pmp22 (peripheral myelin protein 22): acts upstream of or within, ISO

Further genes annotated to more specific terms (17):
Igf1, Akap12, Gdnf, Gas6, Ccl2, Cdk5, Rad21, Prkch, Prkci, Trem2, Prkcd, Prkca, Traf2, Dll1, Mapk8, Cers6, Ptger2
